# AMITRAZ

Organism: Homo sapiens
Source: DSigDB
Evidence: PubChem bioassay activity

Targets (2):
- AHR (aryl hydrocarbon receptor): AhR Potency (uM) 30.6067 uM; AhR Potency (uM) 41.8172 uM; Potency 48.7553 uM
- NFE2L2 (NFE2 like bZIP transcription factor 2): Potency 24.3365 uM
